miR-532-3p
Homo sapiens, TargetScan Human 7.2

Method: predicted from conserved seed matches in 3' UTRs; 8mer sites are usually the strongest, then 7mer-m8 and 7mer-A1

Predicted targets whose best site is 7mer-a1 (66):
AZIN1, MBD6, RASGEF1A, ACTRT3, STYXL1, ZSCAN29, HILPDA, UPF1, PHB2, GID4, NDC1, FDXR, SCN3B, MTCH2, DSEL, DUSP13B, GLG1, ZFP91, MUC19, CC2D1B, POM121C, PALD1, ROCK1, MDM4, GABRA4,
NDOR1, H1-0, GOSR1, STEAP3, TMEM164, PIGG, CPD, ONECUT2, ST3GAL6, TENM4, ADAM19, ANGEL1, PDHA1, SRGAP3, CEP128, BCL9L, CISD3, FBLN7, CSNK1A1, DGKI, CALCR, PSMD11, PAN2, GRHL2, ABI2,
COL4A4, TANGO2, UST, IGF2BP1, HNRNPU, PARVA, SLC30A5, EIF4B, NEGR1, ATP8A2, PRKCA, UBE2E3, HSP90B1, BSN, RNF121, PCNP

Predicted targets whose best site is 7mer-m8 (144):
IL17RE, NFIC, CYP26B1, LETMD1, ARL3, SRSF7, OTUD5, HAUS5, VXN, PHACTR4, MYO18A, LRRTM3, KCND3, UBE2Z, JCAD, PRCD, WNT8B, CPE, UBE2E1, TNPO3, NKIRAS2, FXR2, FOXJ3, PIANP, CNBP,
SNX24, GDPD5, PABPN1, SEMA6C, SGSM2, WNT3, AP001267.2, CBL, LPCAT3, GJD2, UBE2D3, CDC42EP1, PRR12, PIGV, PAOX, BCL2L2-PABPN1, SRRM2, CTNNA2, ETV1, CDC6, TNRC6B, PAK4, LINC01460, CHRNE, BSDC1,
SF3B3, SOCS7, ZFYVE9, ZNF740, SCUBE3, SMUG1, TRIM71, DPYSL3, LINC03122, HECTD1, NFIB, CHD8, DLK1, ATP13A3, ZFHX2, NEXMIF, ZNF428, FBXL19, ZNF48, ACVRL1, PEG10, LRRC55, P2RX6, NFIX, PPM1L,
CRISPLD2, NMNAT2, NUTF2, DYNLL2, C6orf132, PDZD4, SRD5A1, KPNA6, GPRC5A, GABPB2, PDE7A, CDK16, SEC31B, SEC22A, TRHDE, NPAS4, ISY1, PTGIS, ZNF384, SLC35H1, VPS4A, ZNF146, OTUD7B, ENAH, PIP5K1A,
PRKACA, AL354993.1, GRAP2, APP, HPCAL4, ADCYAP1R1, MECP2, TRIM13, PAX8, PIK3CB, SREBF2, NUDT3, ISL2, SLC38A12, TMED10, C7, MSRB3, DES, DNLZ, AMBRA1, ELAVL3, CDH2, TMEM178B, NFKBIA, GALNTL6,
PLB1, WAC, GPRIN3, ZBTB20, MXD4, TEX13B, COL1A1, NIPBL, PADI1, NFASC, ETS1, B4GALT5, SLC25A11, HAS3, ZDHHC8, SMG9, PSMG1, SFT2D2, MCAT

Predicted targets whose best site is 8mer (125):
- ADGRL1 (adhesion G protein-coupled receptor L1)
- AEBP2 (AE binding protein 2)
- AGO1 (argonaute RISC component 1)
- ANKRD52 (ankyrin repeat domain 52)
- ATP2B1 (ATPase plasma membrane Ca2+ transporting 1)
- BCAS1 (brain enriched myelin associated protein 1)
- BET1 (Bet1 golgi vesicular membrane trafficking protein)
- BLOC1S1 (biogenesis of lysosomal organelles complex 1 subunit 1)
- C2orf68 (chromosome 2 open reading frame 68)
- CACUL1 (CDK2 associated cullin domain 1)
- CADM3 (cell adhesion molecule 3)
- CALM3 (calmodulin 3)
- CAMKV (CaM kinase like vesicle associated)
- CAPN6 (calpain 6)
- CARHSP1 (calcium regulated heat stable protein 1)
- CBX1 (chromobox 1)
- CDC42BPG (CDC42 binding protein kinase gamma)
- CELSR3 (cadherin EGF LAG seven-pass G-type receptor 3)
- CHD3 (chromodomain helicase DNA binding protein 3)
- CLCN6 (Cl-/H+ antiporter 6)
- CLMP (CXADR like cell adhesion molecule)
- CSF1 (colony stimulating factor 1)
- CSF3 (colony stimulating factor 3)
- CT62 (cancer/testis associated 62)
- CTIF (cap binding complex dependent translation initiation factor)
- CYB561D1 (cytochrome b561 family member D1)
- CYRIA (CYFIP related Rac1 interactor A)
- CYTH1 (cytohesin 1)
- DDOST (dolichyl-diphosphooligosaccharide--protein glycosyltransferase non-catalytic subunit)
- DPF2 (double PHD fingers 2)
- DRP2 (dystrophin related protein 2)
- DYNLT5 (dynein light chain Tctex-type family member 5)
- EFNA5 (ephrin A5)
- EFNB1 (ephrin B1)
- EIF4G3 (eukaryotic translation initiation factor 4 gamma 3)
- ERN1 (endoplasmic reticulum to nucleus signaling 1)
- ETNK2 (ethanolamine kinase 2)
- EXO5 (exonuclease 5)
- FAM110D (family with sequence similarity 110 member D)
- FJX1 (four-jointed box kinase 1)
- FOSL2 (FOS like 2, AP-1 transcription factor subunit)
- FOXO4 (forkhead box O4)
- FOXR2 (forkhead box R2)
- GCNT3 (glucosaminyl (N-acetyl) transferase 3, mucin type)
- GDF6 (growth differentiation factor 6)
- GFRA1 (GDNF family receptor alpha 1)
- GGA2 (golgi associated, gamma adaptin ear containing, ARF binding protein 2)
- GLP1R (glucagon like peptide 1 receptor)
- GSG1L (GSG1 like)
- HDAC7 (histone deacetylase 7)
- HMGA2 (high mobility group AT-hook 2)
- HNRNPH3 (heterogeneous nuclear ribonucleoprotein H3)
- HNRNPR (heterogeneous nuclear ribonucleoprotein R)
- IL1RAPL1 (interleukin 1 receptor accessory protein like 1)
- ILRUN (inflammation and lipid regulator with UBA-like and NBR1-like domains)
- IPCEF1 (interaction protein for cytohesin exchange factors 1)
- IPO11 (importin 11)
- KCTD7 (potassium channel tetramerization domain containing 7)
- KIAA0087 (KIAA0087 lncRNA)
- LBH (LBH regulator of Wnt signaling pathway)
- LINC02875 (long independently transcribed non-coding RNA 2875)
- MAP7 (microtubule associated protein 7)
- MB (myoglobin)
- MBD1 (methyl-CpG binding domain protein 1)
- MMP16 (matrix metallopeptidase 16)
- MTA3 (metastasis associated 1 family member 3)
- MTCL3 (MTCL family member 3)
- NABP1 (nucleic acid binding protein 1)
- NEDD8 (NEDD8 ubiquitin like modifier)
- NICN1 (nicolin 1, tubulin polyglutamylase complex subunit)
- NPTN (neuroplastin)
- NPTX1 (neuronal pentraxin 1)
- NRXN2 (neurexin 2)
- NSUN4 (NOP2/Sun RNA methyltransferase 4)
- NXPH3 (neurexophilin 3)
- ONECUT3 (one cut homeobox 3)
- PAFAH1B2 (platelet activating factor acetylhydrolase 1b catalytic subunit 2)
- PAX5 (paired box 5)
- PDE7B (phosphodiesterase 7B)
- PDPN (podoplanin)
- PHC1 (polyhomeotic homolog 1)
- PISD (phosphatidylserine decarboxylase)
- PPARGC1A (PPARG coactivator 1 alpha)
- PPP1R2 (protein phosphatase 1 regulatory inhibitor subunit 2)
- PRDM15 (PR/SET domain 15)
- PRDM16 (PR/SET domain 16)
- PRMT6 (protein arginine methyltransferase 6)
- PRR3 (proline rich 3)
- PTP4A1 (protein tyrosine phosphatase 4A1)
- PTPRT (protein tyrosine phosphatase receptor type T)
- RAB3B (RAB3B, member RAS oncogene family)
- RAB9A (RAB9A, member RAS oncogene family)
- RAD51 (RAD51 recombinase)
- RAN (RAN, member RAS oncogene family)
- RASSF5 (Ras association domain family member 5)
- SKIDA1 (SKI/DACH domain containing 1)
- SLC10A5 (solute carrier family 10 member 5)
- SLC33A1 (solute carrier family 33 member 1)
- SMARCD1 (SWI/SNF related BAF chromatin remodeling complex subunit D1)
- SPARC (secreted protein acidic and cysteine rich)
- SSR3 (signal sequence receptor subunit 3)
- STOX2 (storkhead box 2)
- SUMO1 (small ubiquitin like modifier 1)
- SYDE1 (synapse defective Rho GTPase activating protein 1)
- TARS1 (threonyl-tRNA synthetase 1)
- TBL2 (transducin beta like 2)
- TCF23 (transcription factor 23)
- TEAD3 (TEA domain transcription factor 3)
- TENT4B (terminal nucleotidyltransferase 4B)
- TET3 (tet methylcytosine dioxygenase 3)
- TRIP4 (thyroid hormone receptor interactor 4)
- TRPV3 (transient receptor potential cation channel subfamily V member 3)
- TSPOAP1 (TSPO associated protein 1)
- TTC39A (tetratricopeptide repeat domain 39A)
- USH1G (USH1 protein network component sans)
- WDFY3 (WD repeat and FYVE domain containing 3)
- WDR31 (WD repeat domain 31)
- WDR37 (WD repeat domain 37)
- WNT2B (Wnt family member 2B)
- ZBTB7A (zinc finger and BTB domain containing 7A)
- ZBTB7C (zinc finger and BTB domain containing 7C)
- ZNF226 (zinc finger protein 226)
- ZNF514 (zinc finger protein 514)
- ZNF592 (zinc finger protein 592)
- ZNF852 (zinc finger protein 852)
